GO term: dihydrofolate biosynthetic process
Species: Escherichia coli K-12
Database: Gene Ontology annotations
Description: The chemical reactions and pathways resulting in the formation of dihydrofolate, the dihydroxylated derivative of folate.
Identifier: GO:0006761
Synonyms: 7,8-dihydrofolate biosynthesis; 7,8-dihydrofolate biosynthetic process; dihydrofolate anabolism; dihydrofolate biosynthesis; dihydrofolate formation; dihydrofolate synthesis
Parent terms: is a folic acid-containing compound biosynthetic process; is a dicarboxylic acid biosynthetic process; is a dihydrofolate metabolic process
Aspect: biological process
Evidence codes: EXP inferred from experiment

Genes annotated directly (1):
- folC (bifunctional folylpolyglutamate synthetase/dihydrofolate synthetase): acts upstream of or within, EXP PMID:1939056
